Organism: Escherichia coli K-12
Source: Gene Ontology annotations
Aspect: biological process
Evidence codes: EXP inferred from experiment; IBA biological aspect of ancestor

Genes annotated directly (3):
- ydiJ (D-2-hydroxyglutarate dehydrogenase): involved in, IBA
- ykgF (putative amino acid dehydrogenase with NAD(P)-binding domain and ferridoxin-like domain): acts upstream of or within, EXP PMID:26272093 | involved in, IBA
- ygcU (putative FAD-containing dehydrogenase): involved in, IBA

GO term: lactate catabolic process
The chemical reactions and pathways resulting in the breakdown of lactate.
Identifier: GO:1903457
Synonyms: lactate breakdown; lactate catabolism; lactate degradation
Parent terms: is a lactate metabolic process; is a monocarboxylic acid catabolic process
